Compound: FINAFLOXACIN
Species: Homo sapiens
Database: Probes & Drugs

Targets (5):
- PARE: inhibitor; drug target
- PARC: inhibitor; drug target
- GYRB: inhibitor
- GYRA: inhibitor
- TOP2A (DNA topoisomerase II alpha): inhibitor
